# Hypertrophy

Organism: Homo sapiens
Source: miEAA, miRWalk Diseases mature

microRNAs (10):
- hsa-miR-1-3p
- hsa-miR-126-3p
- hsa-miR-133a-3p
- hsa-miR-133b
- hsa-miR-150-5p
- hsa-miR-199b-5p
- hsa-miR-208a-3p
- hsa-miR-26a-5p
- hsa-miR-519d-3p
- hsa-miR-9-5p
